# maintenance of DNA methylation (GO:0010216)

Organism: Danio rerio
Source: FishEnrichr library GO Biological Process GeneRIF Predicted zscore
Set type: genes predicted for the term from their co-expression with genes already linked to it

Genes (117):
- gspt1l (G1 to S phase transition 1, like)
- hdac1 (histone deacetylase 1)
- micall2a (mical-like 2a)
- ctsba (cathepsin Ba)
- tmprss4a (transmembrane serine protease 4a)
- slc25a25a (solute carrier family 25 member 25a)
- myh9a (myosin, heavy chain 9a, non-muscle)
- ajuba (ajuba LIM protein)
- ctcf (CCCTC-binding factor (zinc finger protein))
- jmjd6 (jumonji domain containing 6, arginine demethylase and lysine hydroxylase)
- epcam (epithelial cell adhesion molecule)
- uhrf1 (ubiquitin-like with PHD and ring finger domains 1)
- ezh2 (enhancer of zeste 2 polycomb repressive complex 2 subunit)
- cnot8 (CCR4-NOT transcription complex, subunit 8)
- porcnl (porcupine O-acyltransferase like)
- bmb (brambleberry)
- llgl1 (LLGL scribble cell polarity complex component 1)
- prpf8 (pre-mRNA processing factor 8)
- aurkb (aurora kinase B)
- slc16a3b (solute carrier family 16 member 3b)
- caprin2 (caprin family member 2)
- eomesa (eomesodermin homolog a)
- sox19b (SRY-box transcription factor 19b)
- hmmr (hyaluronan mediated motility receptor)
- vangl2 (VANGL planar cell polarity protein 2)
- ruvbl1 (RuvB-like AAA ATPase 1)
- pcna (proliferating cell nuclear antigen)
- smad5 (SMAD family member 5)
- dtl (denticleless E3 ubiquitin protein ligase adapter)
- urb2 (URB2 ribosome biogenesis homolog)
- itpr3 (inositol 1,4,5-trisphosphate receptor, type 3)
- micall2b (mical-like 2b)
- mkks (MKKS centrosomal shuttling protein)
- ncapd2 (non-SMC condensin I complex, subunit D2)
- unga (uracil DNA glycosylase a)
- tbp (TATA box binding protein)
- cyp11a1.1 (cytochrome P450 family 11 subfamily A member 1, tandem duplicate 1)
- dnmt1 (DNA methyltransferase 1)
- wnt8a (wingless-type MMTV integration site family, member 8a)
- septin9a (septin 9a)
- ctnnb2 (catenin, beta 2)
- aspm (assembly factor for spindle microtubules)
- ttk (ttk protein kinase)
- ncaph (non-SMC condensin I complex, subunit H)
- cdh1 (cadherin 1, type 1, E-cadherin (epithelial))
- tnpo2a (transportin 2a)
- cnp (2',3'-cyclic nucleotide 3' phosphodiesterase)
- ca15b (carbonic anhydrase 15b)
- sox11b (SRY-box transcription factor 11b)
- pak4 (p21 protein (Cdc42/Rac)-activated kinase 4)
- fgfr1a (fibroblast growth factor receptor 1a)
- sall4 (spalt-like transcription factor 4)
- smarca4a (SWI/SNF related BAF chromatin remodeling complex subunit ATPase 4a)
- ccnb2 (cyclin B2)
- sass6 (SAS-6 centriolar assembly protein)
- irag2 (inositol 1,4,5-triphosphate receptor associated 2)
- chd7 (chromodomain helicase DNA binding protein 7)
- utp25 (UTP25 small subunit processor component)
- gdf9 (growth differentiation factor 9)
- ctnna1 (catenin alpha 1)
- rab8a (RAB8A, member RAS oncogene family)
- anln (anillin, actin binding protein)
- bmp15 (bone morphogenetic protein 15)
- racgap1 (Rac GTPase activating protein 1)
- aurka (aurora kinase A)
- spns1 (SPNS lysolipid transporter 1, lysophospholipid)
- kif11 (kinesin family member 11)
- prmt6 (protein arginine methyltransferase 6)
- smyd5 (SMYD family member 5)
- epb41l5 (erythrocyte membrane protein band 4.1 like 5)
- pip5k1aa (phosphatidylinositol-4-phosphate 5-kinase, type I, alpha, a)
- pard6gb (par-6 family cell polarity regulator gamma b)
- asz1 (ankyrin repeat, SAM and basic leucine zipper domain containing 1)
- rac1a (Rac family small GTPase 1a)
- elavl2 (ELAV like RNA binding protein 2)
- nanog (nanog homeobox)
- avd (avidin)
- desi2 (desumoylating isopeptidase 2)
- pou5f3 (POU domain, class 5, transcription factor 3)
- ssrp1a (structure specific recognition protein 1a)
- piwil2 (piwi-like RNA-mediated gene silencing 2)
- nucleolin (nucleolin multifunctional protein)
- lmo7b (LIM domain 7b)
- ror2 (receptor tyrosine kinase-like orphan receptor 2)
- rbpja (recombination signal binding protein for immunoglobulin kappa J region a)
- med24 (mediator complex subunit 24)
- cdk2 (cyclin dependent kinase 2)
- cdc25b (cell division cycle 25B)
- ccnb1 (cyclin B1)
- ahctf1 (AT-hook containing transcription factor 1)
- ccne1 (cyclin E1)
- mylipa (myosin regulatory light chain interacting protein a)
- esco2 (establishment of sister chromatid cohesion N-acetyltransferase 2)
- ppfia1 (PTPRF interacting protein alpha 1)
- plk1 (polo-like kinase 1 (Drosophila))
- gdf3 (growth differentiation factor 3)
- buc (bucky ball)
- znf574 (zinc finger protein 574)
- smad2 (SMAD family member 2)
- tor1 (torsin family 1)
- cdt1 (chromatin licensing and DNA replication factor 1)
- brca2 (BRCA2 DNA repair associated)
- lnx2b (ligand of numb-protein X 2b)
- dvl2 (dishevelled segment polarity protein 2)
- top2a (DNA topoisomerase II alpha)
- snu13b (SNU13 homolog, small nuclear ribonucleoprotein b (U4/U6.U5))
- rarab (retinoic acid receptor, alpha b)
- ippk (inositol-pentakisphosphate 2-kinase)
- hells (helicase, lymphoid specific)
- cad (carbamoyl-phosphate synthetase 2, aspartate transcarbamylase, and dihydroorotase)
- hcfc1a (host cell factor C1a)
- chd8 (chromodomain helicase DNA binding protein 8)
- ddx39ab (DExD-box helicase 39Ab)
- mid1ip1l (MID1 interacting protein 1, like)
- tjp3 (tight junction protein 3)
- ninl (ninein-like)
- axin1 (axin 1)
